# usp36

Organism: Homo sapiens
Source: Harmonizome dataset GeneRIF Biological Term Annotations
Set type: biological term
Association: gene-biological term associations from literature-supported statements describing functions of genes
Measurement: association by literature curation

ubiquitin specific peptidase 36. Modification of cellular proteins by ubiquitin is an essential regulatory mechanism controlled by the coordinated action of multiple ubiquitin-conjugating and deubiquitinating enzymes. USP36 belongs to a large family of cysteine proteases that function as deubiquitinating enzymes (Quesada et al., 2004 [PubMed 14715245]).[supplied by OMIM, Jan 2009] (NCBI Entrez Gene Database, 57602)

Genes (3):
SOD2, USP36, NPM1
